Compound: p-Coumaric acid ethyl ester
Species: Homo sapiens
Database: Probes & Drugs

Targets (6):
- CA1 (carbonic anhydrase 1): biochemical pActivity 6.5
- CA12 (carbonic anhydrase 12): biochemical pActivity 6.31
- CA14 (carbonic anhydrase 14): biochemical pActivity 6.1
- CA2 (carbonic anhydrase 2): biochemical pActivity 6.15
- CA7 (carbonic anhydrase 7): biochemical pActivity 6.07
- CA9 (carbonic anhydrase 9): biochemical pActivity 6.21
